Organism: Xenopus tropicalis
Source: Gene Ontology annotations
Aspect: molecular function
Evidence codes: IEA electronic annotation

Genes annotated directly (3):
- LOC100487727: enables, IEA
- ppp1r12a: enables, IEA
- ppp1r12c: enables, IEA

Further genes annotated to more specific terms (59):
styxl1, ppp1r14d, ppp1r16a, ppp1r8, tesc, ppp4r4, ppp1r15b, cntrl, phactr4, ppp1r11, ppp1r1c, ppp2r2b, pabir3, ppp6r1, arpp19, ppp2r3a, ppp2r2a, ppp1r14b, ppp4r1, ppp1r1b, ppp2r5c, rcan1, cnep1r1, phactr1, igbp1,
ppp2r5a, ppp6r3, ppp1r16b, phactr2, ppp1r14c, ppp1r26, ppp2r2d, LOC100489802, ppp1r14a, wbp11, ppp3r1, ppp4r2, ppp2r1b, ptpa, ppp1r1a, ppp1r3b, uri1, ppp1r17, ppp2r5e, ppp2r2c, rcan2, tiprl, ppp6r2, ppp4r1l, ppp2r5b,
ppp2r1a, LOC105946907, ensa, ppp4r3b, phactr3, ppp1r2, pabir2, ppp4r3a, anp32e

GO term: phosphatase regulator activity
Binds to and modulates the activity of a phosphatase, an enzyme which catalyzes of the removal of a phosphate group from a substrate molecule.
Identifier: GO:0019208
Parent terms: is a enzyme regulator activity
Child terms with annotated genes: phosphatase activator activity (9); phosphatase inhibitor activity (23); protein phosphatase regulator activity (58)
